increased vacuolar pH
Schizosaccharomyces pombe, PomBase single-locus phenotype annotations

A cell phenotype observed in the vegetative growth phase of the life cycle in which the measured vacuolar pH is higher than normal.

Identifier: FYPO:0007909
Parent terms: is a abnormal vegetative cell phenotype

Genes whose perturbation gives this phenotype (1):
- bhd1 (folliculin bhd1): bhd1delta (deletion, microscopy) PMID:34805795
